Organism: Homo sapiens
Source: DISEASES (Jensen lab), experiments channel; confidence from 1 to 5

Genes annotated directly: confidence 2, TIGA (30):
EIF4A1, TNFSF12, STRADB, PLCE1, TRAK2, SAT2, MZB1, DNAJC18, TP53, MPDU1, PROB1, ECSCR, CASP10, SHBG, SOX15, SPATA24, EFNB3, WRAP53, FLACC1, ATP1B2, CD68, SENP3, DNAH2, FXR2, SLC23A1,
TNFSF13, SMIM33, STING1, CASP8, UBE2D2

Genes annotated directly: confidence 1, TIGA (12):
CCDC117, CHEK2, FAM120A, FAM120A2P, FAM120AOS, HSCB, NOC3L, RUNX1, TBC1D12, TTC28, WNK2, XBP1

Term: esophagus squamous cell carcinoma
An esophageal carcinoma that derives from epithelial squamous cells located in the esophagus.
Identifier: DOID:3748
Synonyms: esophageal squamous cell carcinoma; oesophagus squamous cell carcinoma; SCC of esophagus; SCC of oesophagus; squamous cell carcinoma of esophagus
Parent terms: is a esophageal carcinoma; is a squamous cell carcinoma; is a Aerodigestive Tract Squamous Cell Carcinoma
